Relations of Homo sapiens TAS2R38 in curated interaction databases, through Pathway Commons

TAS2R38 interacts with DUSP14 (BioGRID) [PMID 33961781]; PPP2CA (BioGRID) [PMID 34004147]; RNF181 (BioGRID) [PMID 33961781].